Multiple Lentigines
Homo sapiens, Harmonizome dataset DisGeNET Gene-Disease Associations

Presence of an unusually high number of lentigines (singular: lentigo), which are flat, tan to brown oval spots. (Human Phenotype Ontology, HP_0001003)

Link: https://www.disgenet.org/browser/0/1/0/C1328931
Set type: disease
Association: gene-disease associations curated from genetic association studies
Measurement: genetic association by data aggregation from genome-wide association and other genetic association studies

Genes (13):
- BRAF (B-Raf proto-oncogene, serine/threonine kinase)
- DSTYK (dual serine/threonine and tyrosine protein kinase)
- KITLG (KIT ligand)
- KRAS (KRas proto-oncogene, GTPase)
- MAP2K1 (mitogen-activated protein kinase kinase 1)
- MAP2K2 (mitogen-activated protein kinase kinase 2)
- MITF (melanocyte inducing transcription factor)
- PRKAR1A (protein kinase cAMP-dependent type I regulatory subunit alpha)
- PTPN11 (protein tyrosine phosphatase non-receptor type 11)
- RAF1 (Raf-1 proto-oncogene, serine/threonine kinase)
- SOS1 (SOS Ras/Rac guanine nucleotide exchange factor 1)
- STK11 (serine/threonine kinase 11)
- TYR (tyrosinase)
